GLYR1 (glyoxylate reductase 1 homolog)
Homo sapiens, ChEA3 tissue library, brain

Content: genes co-expressed with the factor in samples of this tissue

Co-expressed genes (300):
GNB1 ZC3H7B ATXN7L3 PRRC2A ATP2A2 ARF3 CLSTN1 GDI1 SBF1 GRK2 CADM4 CALM3 ANAPC2 FAM131B MINK1 DLG4 GSK3A SNRNP70 SCAF1 MEGF8 BRSK1 GNAS CLSTN3 FKBP8 ATN1
MTCH1 ATP1A1 DYNLL2 TAOK2 DGCR2 MAPK8IP3 SREBF2 NISCH DIRAS1 CDC42BPB TMEM151B SCAMP5 KLHDC3 NFE2L1 ADGRB2 CEP170B PPP1R9B DNAJC5 PDZD4 ZMIZ2 KIF1A PSAP APP GIT1 KLC2
DAB2IP CIC MTSS2 RAPGEF1 SEPTIN5 SPTBN2 TLE5 CLPTM1 ARHGEF25 KCNQ2 NYAP1 GRINA AP2B1 STMN3 CLIP2 ATP1A3 INTS1 PIP5K1C SH3GLB2 MGAT3 ADD1 U2AF2 SGSM2 IQSEC1 EEF1A2
ACAP3 USP5 TMEM259 USF2 ADGRL1 SNN PPFIA3 APBB1 CNTNAP1 CACNG7 ARHGEF17 NCS1 THRA PIP4K2B DNAJB2 NEURL4 SV2A ABCA3 BTBD2 RUSF1 GABBR1 BCL2L2 ABR PPP6R1 ANXA6
LMTK3 NLGN2 KIFC2 GNL1 EVI5L RAB6B MPRIP PPP2R5B NDFIP1 SYNGR1 KCNJ9 POLR2A UPF1 RIMS3 JPH4 MADD AGAP3 CTIF NSMF NRXN2 ITM2C MFN2 PPP1R12C SYNGAP1 PRR12
DCTN1 SIRPA GPR162 PCDH1 TEF SLC6A17 FAM168B TOM1L2 NPTXR ADAM11 LRRC4B KCNC3 FBXO41 MEF2D DGKZ PLEKHM2 MAPK8IP2 GABARAPL1 PPP3R1 PRKACA TMEM132A TRIM3 MLLT6 RAB11FIP3 PEA15
CPLX2 SLC8A2 CAMTA2 SLC12A5 RAB5C PI4KA RP5-1187M17.10 SEPTIN3 HK1 PTPA B4GAT1 AP2A1 HNRNPUL2 TSSK5P MAPK8IP1 APBA2 PITPNM1 IQSEC2 JPH3 HCN2 RIMS4 PSD KCTD2 GNAO1 ASPNAT
FBXL19 SPOCK2 GGT7 RAP1GAP2 NFIX CBX7 TTBK1 NDRG4 SKI PPP2R2C SIN3B CELSR2 KLC1 MAZ AC255361.1 SYP SNPH ADORA1 IQSEC3 FASN STX1B SYT7 MAPRE3 RHOB MIB2
SF1 B3GAT1 KNDC1 RALGDS MAP3K10 PACSIN1 ITPK1 RUSC2 OGDH NCDN APC2 CRTC1 SLC25A23 GAS7 RAB11FIP4 ZBTB47 TPPP SRRM2 TNK2 NACC1 ARHGAP23 PALM GRIK5 SLC6A7 TESK1
SLC22A17 CDC50A IRF2BP1 SHANK1 DMTN ARHGEF2 CAMKK2 MAP4 FAIM2 MLF2 HPCAL4 SNAP91 SENP3 APLP1 CD81 CCAR2 DNM1 ATP6V1G2 KIAA0513 SLC6A1 PHYHIP CACNB1 LYNX1 LRP3 TNPO2
RUNDC3A KLF13 FBXL16 SLC17A7 SPRYD3 ACTR1B EPB41L1 FAM168A CPE PLD3 HDAC5 CA10 ENO2 TOLLIP DKK3 PPP3CB MAPK11 APLP2 NDST1 LLGL1 RASGRF1 NMNAT2 LENG8 COBL CADM3
GRAMD1B KIF5A ITM2B DAGLA PRRT2 AGAP2 ABLIM3 CIRBP NPTX1 IP6K1 KIF3C MAPT ATP6AP1 KCNAB2 CASKIN1 AGAP1 PRKCSH SYN2 CD99L2 MGRN1 ARHGDIA PITPNM3 MRFAP1 SH2B1 PSD2
